adenyl ribonucleotide binding
Schizosaccharomyces pombe, Gene Ontology annotations

Binding to an adenyl ribonucleotide, any compound consisting of adenosine esterified with (ortho)phosphate or an oligophosphate at any hydroxyl group on the ribose moiety.

Identifier: GO:0032559
Parent terms: is a adenyl nucleotide binding; is a purine ribonucleotide binding
Child terms with annotated genes: ATP binding (425); AMP binding (4); cAMP binding (1); ADP binding (4)
Aspect: molecular function
Further genes annotated only to more specific terms: 428
Evidence codes: IEA electronic annotation

Genes annotated directly (1):
- atp1 (F1F0 ATP synthase subunit alpha): enables, IEA
